# neurotrophin receptor activity

Organism: Homo sapiens
Source: Gene Ontology annotations
Aspect: molecular function
Evidence codes: IBA biological aspect of ancestor; IDA direct assay; IEA electronic annotation

Combining with a neurotrophin, any of a family of growth factors that prevent apoptosis in neurons and promote nerve growth, and transmitting the signal to initiate a change in cell activity.

Genes annotated directly (4):
- GFRA1 (GDNF family receptor alpha 1): enables, IEA
- NTRK1 (neurotrophic receptor tyrosine kinase 1): enables, IEA; IBA
- NTRK2 (neurotrophic receptor tyrosine kinase 2): enables, IEA
- NTRK3 (neurotrophic receptor tyrosine kinase 3): enables, IDA PMID:23027130; IEA; IBA

Identifier: GO:0005030
Parent terms: is a signaling receptor activity
Child terms with annotated genes: nerve growth factor receptor activity (1); brain-derived neurotrophic factor receptor activity (1)
